Organism: Homo sapiens
Source: SignatureDB (Staudt laboratory)

Genes (42):
AIM2, ARHGEF6, BANK1, BCL6, BIRC2, BIRC3, CD14, CD36, CXCL13, DHRS9, DUSP1, EFCAB11, FUT8, GCA, GLRX, GNG10, GPR183, HIF1A, ID2, IFNGR1, IL10, IL2RB, ITM2B, JUN, KLHL6, LILRB1, MARCHF1, MIR155HG, MNDA, PHLDA1, PRDM1, PSMB9, PTPN2, RHOH, SAMSN1, SATB1, SNX9, SOCS2, ST8SIA4, STAT3, STK17A, TANK

Gene set: STAT3 UP OCILY10
